Organism: Mus musculus
Source: Mouse Genome Informatics, Mammalian Phenotype annotations of single-gene genotypes

Genes whose perturbation gives this phenotype (2):
- Abca3 (ATP-binding cassette, sub-family A member 3): Abca3<tm1Nina>/Abca3<tm1Nina> PMID:17267394
- Pthlh (parathyroid hormone-like peptide): Pthlh<tm1Hmk>/Pthlh<tm1Hmk> PMID:15162506

Phenotype: absent type I pneumocytes
absence of the flattened, branched squamous cells that covers more than 98 percent of the alveolar surface, and have thin (50-100 nm) cytoplasmic extensions to form the air-blood barrier essential for normal gas exchange
Identifier: MP:0010817
Synonyms: absent AT1; absent ATI; absent lung type 1 cells; absent membranous pneumocytes; absent Pulmonary alveolar type I cell; absent small alveolar cells
Parent terms: is a decreased type I pneumocyte number
